# 5-hydroxymethyl-dUMP N-hydrolase activity

Organism: Schizosaccharomyces pombe
Source: Gene Ontology annotations
Aspect: molecular function
Evidence codes: IBA biological aspect of ancestor

Catalysis of the reaction: 5-hydroxymethyl-dUMP + H2O = 2-deoxy-D-ribose 5-phosphate + 5-hydroxymethyluracil.

Genes annotated directly (1):
- SPOM_SPCC191.05C (nucleoside 2-deoxyribosyltransferase): enables, IBA

Identifier: GO:0070694
Parent terms: is a hydrolase activity, hydrolyzing N-glycosyl compounds
